# HIF3A (hypoxia inducible factor 3 subunit alpha) (part 1 of 3)

Organism: Homo sapiens
Source: TFLink, small- and large-scale evidence

Targets (8216):
AAAS, AAGAB, AAMP, AAR2, AARD, AARS1, AARS2, AARSD1, AASDH, ABCA1, ABCA13, ABCA2, ABCA3, ABCA4, ABCA5, ABCA7, ABCB10, ABCB6, ABCB8, ABCB9, ABCC11, ABCC12, ABCC3, ABCC5, ABCC8,
ABCD4, ABCE1, ABCF2, ABCF3, ABCG1, ABHD10, ABHD11, ABHD12, ABHD13, ABHD14A, ABHD14A-ACY1, ABHD14B, ABHD15, ABHD17A, ABHD17C, ABHD2, ABHD3, ABHD4, ABHD8, ABI1, ABITRAM, ABL2, ABLIM1, ABLIM2, ABLIM3,
ABR, ABRAXAS1, ABRAXAS2, ABT1, ABTB3, ACAA1, ACACA, ACACB, ACAD10, ACAD11, ACAD8, ACAD9, ACADM, ACADS, ACADSB, ACAP2, ACAP3, ACAT2, ACBD3, ACBD4, ACBD5, ACCS, ACE, ACER1, ACHE,
ACIN1, ACKR2, ACO1, ACOT1, ACOT2, ACOT6, ACOT9, ACOX1, ACOX3, ACP1, ACP2, ACP6, ACSF2, ACSF3, ACSL1, ACSL3, ACSS3, ACTB, ACTG1, ACTL6B, ACTL8, ACTMAP, ACTN1, ACTN4, ACTR1A,
ACTR1B, ACTR3, ACTR3B, ACTR5, ACTR6, ACTR8, ACVR1, ACVR1B, ACVR2A, ACVR2B, ACYP1, ACYP2, ADAM10, ADAM11, ADAM15, ADAM17, ADAM22, ADAM32, ADAMTS1, ADAMTS10, ADAMTS3, ADAMTS6, ADAMTS7, ADAMTS9, ADAMTSL5,
ADAP1, ADAP2, ADAR, ADAT1, ADAT2, ADAT3, ADCK2, ADCK5, ADCY1, ADCY6, ADCY7, ADCYAP1R1, ADGRA2, ADGRB3, ADGRE2, ADGRE3, ADGRE5, ADGRF1, ADGRF2P, ADGRG1, ADGRG6, ADGRG7, ADGRL1, ADGRV1, ADH5,
ADHFE1, ADIPOQ, ADIPOR1, ADIRF, ADISSP, ADNP, ADO, ADORA1, ADORA2A, ADPGK, ADPRH, ADPRM, ADPRS, ADRA1A, ADRA1B, ADRB1, ADRM1, ADSL, ADSS1, ADSS2, AEBP1, AEBP2, AEN, AFAP1, AFF1,
AFF3, AFF4, AFG1L, AFG2A, AFG2B, AFMID, AFTPH, AGA, AGAP1, AGAP2, AGAP3, AGBL2, AGBL4, AGFG1, AGFG2, AGGF1, AGK, AGMAT, AGO1, AGO3, AGO4, AGPAT1, AGR2, AGR3, AGRN,
AGTPBP1, AGTRAP, AGXT, AHCYL1, AHCYL2, AHDC1, AHI1, AHRR, AHSA1, AHSA2P, AIDA, AIF1, AIF1L, AIFM1, AIMP1, AIRIM, AJUBA, AK1, AK2, AK3, AK4, AK6, AK7, AK9, AKAP1,
AKAP10, AKAP11, AKAP12, AKAP13, AKAP17A, AKAP3, AKAP5, AKAP9, AKIP1, AKIRIN1, AKIRIN2, AKNAD1, AKR1A1, AKR1D1, AKR1E2, AKR7A2, AKT1, AKT1S1, AKT2, AKTIP, ALAS1, ALCAM, ALDH18A1, ALDH1A2, ALDH3A1,
ALDH3A2, ALDH3B1, ALDH3B2, ALDH7A1, ALDOA, ALG1, ALG10, ALG10B, ALG11, ALG13, ALG2, ALG3, ALG5, ALG6, ALG8, ALG9, ALKAL2, ALKBH1, ALKBH2, ALKBH3, ALKBH4, ALKBH5, ALKBH6, ALKBH7, ALMS1,
ALOX12B, ALOX5, ALOXE3, ALPK1, ALPL, ALS2, ALX4, AMBRA1, AMD1, AMDHD1, AMER1, AMFR, AMMECR1L, AMN1, AMOT, AMOTL2, AMPD2, AMPD3, AMZ1, ANAPC1, ANAPC10, ANAPC15, ANAPC16, ANAPC2, ANAPC5,
ANAPC7, ANG, ANGEL1, ANGPT1, ANGPTL4, ANGPTL6, ANK1, ANK3, ANKAR, ANKDD1A, ANKEF1, ANKFN1, ANKFY1, ANKHD1, ANKIB1, ANKMY1, ANKRA2, ANKRD10, ANKRD11, ANKRD13B, ANKRD13D, ANKRD18B, ANKRD2, ANKRD20A2P, ANKRD22,
ANKRD24, ANKRD28, ANKRD29, ANKRD31, ANKRD34A, ANKRD36, ANKRD36B, ANKRD36C, ANKRD37, ANKRD40, ANKRD40CL, ANKRD44, ANKRD46, ANKRD49, ANKRD52, ANKRD53, ANKRD54, ANKRD6, ANKRD63, ANKRD9, ANKS1A, ANKS3, ANKUB1, ANKZF1, ANLN,
ANO1, ANO10, ANO2, ANO3, ANO5, ANO7, ANO8, ANO9, ANP32A, ANTKMT, ANXA2, ANXA4, ANXA5, ANXA6, ANXA9, AOPEP, AP1AR, AP1B1, AP1G1, AP1G2, AP1M1, AP1M2, AP1S2, AP1S3, AP2A2,
AP2B1, AP3B1, AP3B2, AP3S1, AP3S2, AP4E1, AP4M1, AP5M1, AP5S1, AP5Z1, APAF1, APBA2, APBB1IP, APBB2, APBB3, APC, APC2, APEH, APEX1, APEX2, APH1A, APH1B, API5, APLP1, APLP2,
APOBEC3B, APOBEC3G, APOF, APOL2, APOO, APOOL, APP, APPL2, APTX, AQP4, AQP5, AR, ARAP2, ARAP3, ARB2A, ARC, ARCN1, AREG, AREL1, ARF1, ARF3, ARF4, ARF5, ARF6, ARFGAP1,
ARFGAP3, ARFGEF1, ARFIP2, ARFRP1, ARG2, ARGLU1, ARHGAP11B, ARHGAP17, ARHGAP19, ARHGAP21, ARHGAP22, ARHGAP23, ARHGAP24, ARHGAP26, ARHGAP29, ARHGAP31, ARHGAP32, ARHGAP36, ARHGAP4, ARHGAP40, ARHGAP42, ARHGAP45, ARHGAP8, ARHGAP9, ARHGDIA,
ARHGDIG, ARHGEF1, ARHGEF10, ARHGEF16, ARHGEF18, ARHGEF19, ARHGEF2, ARHGEF25, ARHGEF26, ARHGEF3, ARHGEF35, ARHGEF38, ARHGEF39, ARHGEF7, ARHGEF9, ARID1A, ARID1B, ARID2, ARID3C, ARID5A, ARID5B, ARK2C, ARK2N, ARL11, ARL13B,
ARL14EP, ARL16, ARL2BP, ARL4A, ARL5A, ARL5B, ARL6IP5, ARL6IP6, ARL8A, ARL8B, ARMC3, ARMC5, ARMC7, ARMC9, ARMCX2, ARMCX3, ARMCX5, ARMCX6, ARMH4, ARPC1A, ARPC2, ARPC3, ARPC5, ARPC5L, ARPIN,
ARPIN-AP3S2, ARPP21, ARRDC1, ARRDC2, ARRDC3, ARSA, ARSG, ARSJ, ARTN, ARV1, ARVCF, ASAH1, ASB13, ASB3, ASB7, ASB8, ASB9, ASCC1, ASCC2, ASCC3, ASCL2, ASF1A, ASH1L, ASH2L, ASIC1,
ASIC2, ASMTL, ASNS, ASPG, ASPH, ASPHD2, ASPNAT, ASPSCR1, ASRGL1, ASTL, ASXL2, ATAD1, ATAD2B, ATAD3B, ATAD5, ATF1, ATF2, ATF3, ATF6, ATF6B, ATF7IP, ATG12, ATG16L1, ATG16L2, ATG3,
ATG4A, ATG4C, ATG4D, ATG7, ATG9A, ATG9B, ATIC, ATL2, ATMIN, ATN1, ATOSA, ATOSB, ATOX1, ATP10A, ATP10B, ATP10D, ATP11B, ATP13A2, ATP13A3, ATP13A4, ATP1B1, ATP1B3, ATP2A2, ATP2B1, ATP2B4,
ATP2C2, ATP5F1A, ATP5F1C, ATP5F1D, ATP5F1E, ATP5MC1, ATP5MC2, ATP5MC3, ATP5ME, ATP5MF, ATP5MF-PTCD1, ATP5MJ, ATP5PB, ATP5PD, ATP5PF, ATP5PO, ATP6V0A1, ATP6V0A2, ATP6V0B, ATP6V0D1, ATP6V0E1, ATP6V0E2, ATP6V1A, ATP6V1B2, ATP6V1C1,
ATP6V1E2, ATP6V1F, ATP6V1G2, ATP6V1G2-DDX39B, ATP6V1H, ATP7B, ATP8B1, ATP8B2, ATP8B3, ATP9A, ATP9B, ATPSCKMT, ATRAID, ATRN, ATXN1, ATXN10, ATXN1L, ATXN2, ATXN2L, ATXN3, ATXN7, ATXN7L3, AUH, AUNIP, AUP1,
AURKA, AURKAIP1, AURKB, AUTS2, AVEN, AXIN1, AXIN2, AXL, AZI2, B3GALNT1, B3GLCT, B3GNT3, B4GALNT1, B4GALNT4, B4GALT2, B4GALT6, B4GALT7, BABAM2, BACE1, BACH2, BAG3, BAG4, BAHCC1, BAHD1, BAIAP2,
BAIAP2L1, BAIAP3, BAK1, BAMBI, BANK1, BANP, BAP1, BAP18, BARD1, BARHL1, BARX2, BATF2, BATF3, BAX, BAZ1B, BAZ2A, BAZ2B, BBS1, BBS4, BBS7, BBX, BCAR1, BCAR3, BCAS2, BCAS4,
BCAT2, BCCIP, BCDIN3D, BCKDHA, BCKDHB, BCKDK, BCL10, BCL11A, BCL11B, BCL2, BCL2L1, BCL2L11, BCL2L12, BCL3, BCL6, BCL6B, BCL9, BCL9L, BCORL1, BCS1L, BDH1, BDNF, BECN1, BEGAIN, BEND3,
BEND5, BEST1, BET1, BEX2, BEX3, BEX4, BEX5, BFAR, BFSP1, BFSP2, BHLHA15, BHLHE41, BICD1, BICD2, BICDL1, BICDL2, BICRAL, BIN1, BIN3, BIRC3, BIRC5, BIVM, BLACE, BLCAP, BLM,
BLMH, BLNK, BLOC1S3, BLOC1S5, BLOC1S5-TXNDC5, BLOC1S6, BLTP1, BLTP2, BLVRA, BLVRB, BLZF1, BMAL1, BMERB1, BMF, BMI1, BMP2K, BMP4, BMP6, BMP7, BMPR2, BMS1, BNIP1, BNIP2, BNIP3, BNIPL,
BOC, BOD1, BOD1L1, BOLA3, BORA, BORCS5, BORCS8, BPHL, BPIFB2, BPIFB6, BPNT1, BPTF, BRAF, BRAP, BRCA2, BRCC3, BRD1, BRD10, BRD2, BRD3, BRD3OS, BRD7, BRD8, BRF1, BRF2,
BRI3, BRI3BP, BRK1, BRME1, BRMS1, BROX, BRPF1, BRPF3, BRSK1, BRSK2, BRWD3, BSCL2, BSG, BSN, BSX, BTBD1, BTBD10, BTBD19, BTBD6, BTBD7, BTBD9, BTC, BTD, BTF3, BTF3L4,
BTG1, BTNL9, BUB1, BUB3, BUD31, BZW1, C10orf143, C10orf53, C11orf52, C11orf65, C11orf68, C11orf71, C11orf97, C11orf98, C12orf43, C12orf57, C12orf76, C13orf46, C14orf119, C14orf180, C14orf93, C15orf40, C15orf61, C16orf86, C16orf95,
C17orf100, C17orf113, C17orf67, C17orf75, C18orf21, C18orf32, C18orf54, C19orf33, C19orf38, C19orf44, C19orf48P, C19orf53, C19orf73, C1D, C1GALT1, C1GALT1C1L, C1orf105, C1orf122, C1orf174, C1orf21, C1orf35, C1orf56, C1orf74, C1QBP, C1QL1,
C1QL4, C1QTNF1, C1QTNF2, C1QTNF6, C21orf58, C21orf91, C22orf46P, C2CD2, C2CD2L, C2orf15, C2orf42, C2orf68, C2orf72, C2orf76, C2orf81, C2orf92, C3, C3orf18, C3orf70, C4BPB, C4orf36, C4orf46, C4orf54, C5orf15, C5orf24,
C5orf34, C5orf63, C6orf120, C6orf132, C6orf47, C6orf62, C8orf33, C8orf44, C8orf58, C8orf82, C9orf72, C9orf78, CA11, CA2, CA3, CA5B, CA8, CA9, CAAP1, CAB39, CAB39L, CABIN1, CABP1, CABP7, CABYR,
CACNA1A, CACNA1C, CACNA1H, CACNA2D2, CACNB1, CACNB3, CACNB4, CACNG8, CACTIN, CACUL1, CAD, CADM1, CADPS, CADPS2, CALB1, CALB2, CALCOCO1, CALCOCO2, CALCR, CALD1, CALHM6, CALM1, CALM2, CALM3, CALR3,
CALU, CAMK1, CAMK2B, CAMK2D, CAMK2G, CAMKK1, CAMKMT, CAMLG, CAMSAP2, CAMSAP3, CAND1, CANT1, CANX, CAP1, CAPG, CAPN1, CAPN12, CAPN13, CAPN14, CAPN7, CAPN8, CAPNS1, CAPRIN1, CAPRIN2, CAPS2,
CAPZA1, CARD10, CARD11, CARD14, CARD19, CARF, CARHSP1, CARM1, CARMIL2, CARMIL3, CARNMT1, CARS1, CARS2, CASD1, CASK, CASKIN2, CASP4, CASP6, CASP7, CASP8, CASP9, CAST, CASTOR1, CASTOR3P, CASZ1,
CAT, CATSPER1, CATSPERD, CATSPERE, CATSPERG, CATSPERZ, CBFA2T3, CBFB, CBLB, CBLC, CBLL1, CBX2, CBX3, CBX5, CBX6, CBX7, CC2D1A, CC2D1B, CC2D2B, CCAR1, CCAR2, CCDC102B, CCDC107, CCDC110, CCDC117,
CCDC12, CCDC120, CCDC121, CCDC124, CCDC125, CCDC127, CCDC13, CCDC134, CCDC138, CCDC14, CCDC142, CCDC146, CCDC148, CCDC149, CCDC15, CCDC150, CCDC157, CCDC159, CCDC163, CCDC171, CCDC174, CCDC18, CCDC180, CCDC181, CCDC183,
CCDC190, CCDC191, CCDC22, CCDC24, CCDC33, CCDC38, CCDC40, CCDC43, CCDC51, CCDC57, CCDC59, CCDC61, CCDC69, CCDC7, CCDC74A, CCDC74B, CCDC77, CCDC78, CCDC80, CCDC83, CCDC85C, CCDC86, CCDC88A, CCDC88B, CCDC88C,
CCDC9, CCDC93, CCDC97, CCDC9B, CCHCR1, CCK, CCKBR, CCM2, CCNA2, CCNB1, CCNB2, CCNC, CCND1, CCNDBP1, CCNE2, CCNH, CCNI, CCNJ, CCNJL, CCNL1, CCNL2, CCNO, CCNT1, CCNT2, CCNY,
CCP110, CCPG1, CCR10, CCSAP, CCSER1, CCSER2, CCT3, CCT4, CCT5, CCT6A, CCT6B, CCT7, CCT8, CCZ1B, CD163L1, CD164L2, CD22, CD24, CD248, CD274, CD2AP, CD2BP2, CD300LG, CD302, CD34,
CD44, CD46, CD55, CD58, CD6, CD63, CD72, CD82, CD83, CD8A, CD99, CDADC1, CDC123, CDC14A, CDC20, CDC26, CDC34, CDC37, CDC37L1, CDC40, CDC42, CDC42BPA, CDC42EP2, CDC42EP3, CDC42EP4,
CDC42SE1, CDC42SE2, CDC45, CDC50A, CDC50B, CDC7, CDC73, CDCA2, CDCA3, CDCA7L, CDCP1, CDH1, CDH12, CDH15, CDH22, CDH23, CDH24, CDH26, CDH3, CDIN1, CDIP1, CDK1, CDK11A, CDK12, CDK13,
CDK16, CDK17, CDK18, CDK19, CDK20, CDK2AP1, CDK2AP2, CDK3, CDK4, CDK5, CDK5R1, CDK5R2, CDK5RAP1, CDK5RAP2, CDK5RAP3, CDK6, CDK7, CDKAL1, CDKL1, CDKL3, CDKL5, CDKN1B, CDKN1C, CDKN2A, CDKN2B,
CDKN2C, CDKN2D, CDNF, CDR2L, CDS1, CDS2, CDT1, CDYL2, CEACAM1, CEBPA, CEBPD, CEBPG, CEBPZ, CELF1, CELF2, CELF4, CELF5, CELF6, CELSR1, CELSR2, CELSR3, CEMIP2, CENATAC, CENPA, CENPC,
CENPH, CENPI, CENPK, CENPN, CENPO, CENPP, CENPQ, CENPS, CENPS-CORT, CENPT, CENPU, CENPW, CEP112, CEP126, CEP128, CEP131, CEP135, CEP15, CEP152, CEP170, CEP170B, CEP20, CEP295, CEP44, CEP55,
CEP57, CEP57L1, CEP78, CEP85, CEP95, CEPT1, CERCAM, CERS1, CERS2, CERS5, CES2, CETN2, CETN3, CFAP144, CFAP20, CFAP206, CFAP20DC, CFAP210, CFAP251, CFAP263, CFAP276, CFAP298, CFAP298-TCP10L, CFAP300, CFAP410,
CFAP43, CFAP45, CFAP46, CFAP52, CFAP53, CFAP54, CFAP57, CFAP61, CFAP65, CFAP69, CFAP70, CFAP74, CFAP91, CFAP92, CFDP1, CFL2, CFLAR, CGB7, CGGBP1, CGN, CGREF1, CGRRF1, CHAC2, CHAF1A, CHAF1B,
CHCHD1, CHCHD10, CHCHD3, CHCHD7, CHD1L, CHD3, CHD5, CHD6, CHD7, CHDH, CHEK1, CHEK2, CHERP, CHFR, CHIC2, CHID1, CHKA, CHLSN, CHMP1B, CHMP2A, CHMP3, CHMP4A, CHMP4B, CHMP7, CHN1,
CHN2, CHORDC1, CHP2, CHPF, CHPF2, CHPT1, CHRD, CHRM1, CHRM3, CHRNA3, CHRNA4, CHRNA5, CHRNA7, CHRNB2, CHRNB4, CHRNE, CHRNG, CHST10, CHST11, CHST13, CHST15, CHST3, CHST4, CHST8, CHST9,
CHSY3, CHTF18, CHTF8, CHUK, CHURC1, CHURC1-FNTB, CIAO1, CIAO2A, CIAO2B, CIART, CIB2, CILK1, CILP, CIMAP1B, CIMAP3, CIMIP6, CINP, CIPC, CIRBP, CIRSR, CISD1, CISD2, CISD3, CISH, CIT,
CITED2, CIZ1, CKAP2, CKAP2L, CKAP5, CKB, CKMT2, CKS1B, CKS2, CLASP1, CLASP2, CLASRP, CLBA1, CLCC1, CLCN2, CLCN3, CLCN4, CLCN5, CLCN7, CLCNKA, CLDN1, CLDN10, CLDN11, CLDN12, CLDN14,
CLDN16, CLDN23, CLDN3, CLDN4, CLDN7, CLDN8, CLDND1, CLEC16A, CLEC2B, CLEC3B, CLHC1, CLIC1, CLIC4, CLINT1, CLIP1, CLIP2, CLIP4, CLK1, CLK2, CLK3, CLK4, CLMP, CLN3, CLN8, CLOCK,
CLP1, CLPB, CLPP, CLPSL1, CLPSL2, CLPTM1, CLPTM1L, CLPX, CLSPN, CLSTN1, CLSTN3, CLTB, CLTC, CLU, CLUH, CLUL1, CLVS1, CLYBL, CMBL, CMC4, CMIP, CMPK1, CMTM3, CMTM4, CMTR1,
CMTR2, CNBP, CNDP2, CNEP1R1, CNGA1, CNGA4, CNIH2, CNIH3, CNIH4, CNKSR1, CNN2, CNOT1, CNOT11, CNOT12, CNOT4, CNOT6, CNOT8, CNOT9, CNPPD1, CNPY4, CNST, CNTD1, CNTN4, CNTN5, CNTNAP1,
CNTNAP2, CNTNAP5, COA1, COA3, COA5, COASY, COBLL1, COG1, COG3, COG8, COL12A1, COL13A1, COL16A1, COL17A1, COL18A1, COL27A1, COL5A1, COL6A1, COL6A2, COL8A2, COLEC11, COLGALT1, COLQ, COMMD1, COMMD10,
COMMD2, COMMD3, COMMD3-BMI1, COMMD4, COMMD5, COMMD6, COMMD9, COMT, COP1, COPA, COPB1, COPE, COPG1, COPS3, COPS6, COPS7A, COPS7B, COPS8, COPS9, COPZ1, COPZ2, COQ10B, COQ4, COQ5, COQ8A,
COQ8B, CORO1A, CORO1C, CORO2A, CORO6, CORO7, CORO7-PAM16, COTL1, COX11, COX14, COX16, COX18, COX19, COX20, COX4I1, COX6A1, COX6B1, COX6B2, COX6C, COX7A2, COX7A2L, COX8A, COXFA4L2, COXFA4L3, CP,
CPAP, CPE, CPEB2, CPEB3, CPEB4, CPED1, CPLANE2, CPLX1, CPNE1, CPNE3, CPNE4, CPNE7, CPNE8, CPNE9, CPOX, CPPED1, CPSF3, CPSF4, CPSF6, CPSF7, CPT1A, CPT2, CR2, CRABP2, CRACD,
CRACDL, CRACR2B, CRAMP1, CRAT, CRB2, CRB3, CRBN, CRCP, CRCT1, CREB1, CREB3, CREB3L1, CREB3L2, CREB3L4, CREB5, CREBRF, CREBZF, CREG2, CREM, CRHR1, CRIM1, CRIP2, CRIP3, CRIPT, CRISP3,
CRISPLD2, CRK, CRKL, CRLF1, CRLS1, CRMP1, CRNKL1, CRTAM, CRTAP, CRTC1, CRTC2, CRX, CRYBG1, CRYBG2, CRYBG3, CRYL1, CRYM, CRYZ, CSAG1, CSDE1, CSF2RB, CSGALNACT1, CSGALNACT2, CSH2, CSK,
CSKMT, CSNK1D, CSNK1E, CSNK1G2, CSNK2B, CSPG5, CSRNP1, CSRNP3, CSRP1, CST6, CSTF1, CSTF2, CSTPP1, CT62, CTBP1, CTBP2, CTBS, CTCF, CTDP1, CTDSP2, CTDSPL, CTIF, CTNNA1, CTNNAL1, CTNND1,
CTNND2, CTNS, CTPS1, CTPS2, CTR9, CTSB, CTSC, CTSD, CTSF, CTSH, CTSO, CTSV, CTTN, CTU1, CTU2, CTXN1, CTXN2, CUEDC1, CUEDC2, CUL1, CUL3, CUL4A, CUL9, CUTA, CUX1,
CWC15, CWC27, CWF19L1, CWF19L2, CXADR, CXCL13, CXCL14, CXCL8, CXorf38, CXorf58, CXXC1, CYB561D1, CYB561D2, CYB5A, CYB5D1, CYB5D2, CYB5R2, CYB5R5, CYBC1, CYBRD1, CYC1, CYCS, CYFIP2, CYP1A1, CYP1B1,
CYP26A1, CYP2E1, CYP2R1, CYP2S1, CYP2U1, CYP2W1, CYP39A1, CYP4B1, CYP4F22, CYP4F8, CYP4X1, CYP51A1, CYREN, CYRIB, CYSTM1, CYTH1, CYTH2, CYTH3, D2HGDH, DAAM1, DAAM2, DAB1, DACH1, DACT3, DAD1,
DAG1, DAGLB, DAND5, DAP, DAPK3, DAPP1, DAZAP1, DBF4B, DBI, DBP, DBR1, DCAF11, DCAF12, DCAF13, DCAF17, DCAF5, DCAKD, DCBLD1, DCBLD2, DCDC2, DCHS2, DCK, DCLRE1C, DCP1A, DCPH1,
DCTN2, DCTN5, DCTN6, DCTPP1, DCUN1D1, DCUN1D2, DCUN1D4, DDAH2, DDB2, DDHD1, DDHD2, DDI2, DDIAS, DDIT3, DDIT4, DDOST, DDR1, DDX1, DDX10, DDX11, DDX18, DDX19A, DDX19B, DDX25, DDX27,
DDX39B, DDX3X, DDX46, DDX47, DDX49, DDX5, DDX51, DDX52, DDX59, DDX6, DEAF1, DECR2, DEDD2, DEF8, DEGS1, DEGS2, DEMA1, DENND10, DENND11, DENND1A, DENND2B, DENND2C, DENND2D, DENND3, DENND4A,
DENND4C, DENND5A, DENND6A, DENND6B, DENR, DEPDC1, DEPDC1B, DEPP1, DERA, DERPC, DFFA, DGAT1, DGAT2, DGCR6L, DGCR8, DGKA, DGKE, DGKG, DGKZ, DGLUCY, DGUOK, DHDDS, DHDH, DHFR, DHRS1,
DHRS11, DHRS12, DHRS3, DHRS7, DHRSX, DHX30, DHX32, DHX33, DHX36, DHX37, DHX38, DHX40, DHX57, DHX58, DHX8, DHX9, DIAPH1, DIAPH3, DICER1, DIDO1, DIMT1, DIO2, DIPK2A, DIRAS2, DIS3,
DIS3L, DIS3L2, DISC1, DISP1, DISP2, DISP3, DIXDC1, DKC1, DKKL1, DLAT, DLC1, DLG1, DLG2, DLG5, DLGAP1, DLGAP4, DLGAP5, DLL1, DLL4, DLST, DLX1, DLX3, DLX4, DMAC2, DMAP1,
DMGDH, DMKN, DMPK, DMRTC2, DMTN, DMWD, DMXL1, DMXL2, DNA2, DNAAF1, DNAAF10, DNAAF3, DNAAF4, DNAAF5, DNAAF8, DNAAF9, DNAH11, DNAH14, DNAH2, DNAH3, DNAH6, DNAI1, DNAI4, DNAI7, DNAJA1,
DNAJA2, DNAJA4, DNAJB11, DNAJB13, DNAJB2, DNAJB4, DNAJB9, DNAJC1, DNAJC10, DNAJC11, DNAJC12, DNAJC13, DNAJC14, DNAJC16, DNAJC18, DNAJC19, DNAJC24, DNAJC27, DNAJC3, DNAJC4, DNAJC6, DNAJC8, DNAL1, DNASE1, DNASE1L1,
DNASE2, DNER, DNLZ, DNM1, DNM1L, DNM2, DNMBP, DNMT1, DNMT3A, DNMT3B, DNPEP, DNPH1, DNTTIP1, DNTTIP2, DOC2A, DOCK1, DOCK3, DOCK4, DOCK5, DOCK7, DOK1, DOK4, DOLK, DONSON, DOP1A,
DOP1B, DOT1L, DPAGT1, DPCD, DPF1, DPF2, DPF3, DPH1, DPH3, DPH6, DPH7, DPM2, DPM3, DPP4, DPP7, DPP8, DPP9, DPY19L2, DPY19L3, DPY30, DPYD, DPYSL2, DPYSL3, DR1, DRAM2,
DRAP1, DRAXIN, DRC12, DRC4, DRC5, DRC9, DRD2, DRG1, DRG2, DSCAML1, DSCR4, DSCR8, DSE, DSN1, DSP, DST, DSTN, DTD1, DTNA, DTNB, DTNBP1, DTWD1, DTWD2, DTX1, DTX3,
DUOX1, DUOX2, DUOXA2, DUS1L, DUS2, DUSP10, DUSP11, DUSP12, DUSP13B, DUSP14, DUSP15, DUSP16, DUSP18, DUSP19, DUSP2, DUSP28, DUSP6, DUSP7, DUSP8, DUSP9, DUT, DVL1, DVL2, DYM, DYNC1H1,
DYNC1I1, DYNC1I2, DYNC1LI1, DYNC2I1, DYNC2I2, DYNC2LI1, DYNLL1, DYNLRB1, DYNLRB2, DYNLT2, DYNLT4, DYRK1B, DYRK2, DYRK3, DYRK4, E2F2, E2F3, E2F4, E2F5, E2F6, EAF1, EAF2, EAPP, EARS2, EBAG9,
EBF2, EBNA1BP2, EBP, EBPL, ECD, ECE1, ECE2, ECHDC2, ECHDC3, ECHS1, ECI2, ECT2, ECT2L, EDAR, EDARADD, EDC3, EDC4, EDDM3A, EDEM2, EDEM3, EDF1, EDRF1, EEA1, EED, EEF1A1,
EEF1A2, EEF1AKMT4, EEF1AKMT4-ECE2, EEF1E1, EEF1E1-BLOC1S5, EEF1G, EEF2, EEIG1, EEIG2, EFCAB12, EFCAB13, EFCAB14, EFEMP1, EFHB, EFHC1, EFHD1, EFHD2, EFL1, EFNA4, EFNA5, EFNB1, EFR3A, EGFL7, EGFR, EGLN1,
EGLN2, EGLN3, EGR2, EGR4, EHBP1, EHBP1L1, EHD1, EHD2, EHD3, EHF, EHHADH, EHMT1, EID1, EID2B, EIF1AX, EIF2AK1, EIF2AK2, EIF2AK3, EIF2B1, EIF2B2, EIF2B3, EIF2B4, EIF3A, EIF3F, EIF3H,
EIF3I, EIF3J, EIF3L, EIF4A1, EIF4A2, EIF4A3, EIF4E1B, EIF4EBP1, EIF4EBP2, EIF4EBP3, EIF4ENIF1, EIF4G1, EIF4G2, EIF4H, EIF5, EIF5A2, EIF5B, EIF6, EIPR1, ELAC1, ELANE, ELAPOR1, ELAVL1, ELAVL2, ELF1,
ELF4, ELF5, ELFN1, ELFN2, ELK1, ELK3, ELL2, ELL3, ELMO2, ELMO3, ELMOD1, ELMOD2, ELMOD3, ELN, ELOA, ELOB, ELOVL1, ELOVL3, ELOVL6, ELOVL7, ELP1, ELP2, ELP3, ELP4, ELP6,
EMC10, EMC2, EMC3, EMC7, EMC8, EMD, EME2, EML1, EML2, EML4, EML6, EMP2, EMP3, EMSY, EMX1, ENDOD1, ENGASE, ENKD1, ENKUR, ENO1, ENO2, ENO3, ENO4, ENOPH1, ENOSF1,
ENPP3, ENPP4, ENPP5, ENTPD4, ENTPD5, ENTPD7, ENTREP3, ENY2, EOLA1, EOLA2, EP400, EPAS1, EPB41, EPB41L1, EPB41L4A, EPB41L4B, EPC1, EPCAM, EPG5, EPGN, EPHA2, EPHA3, EPHA4, EPHA8, EPHB4,
EPHB6, EPHX2, EPM2A, EPN3, EPPK1, EPRS1, EPS15, EPS8, EPS8L1, EPS8L2, EQTN, ERAL1, ERBB2, ERBB3, ERBB4, ERBIN, ERC2, ERCC1, ERCC2, ERCC3, ERCC5, ERCC6, ERCC6L, ERCC6L2, ERCC8,
ERFE, ERGIC1, ERGIC2, ERI1, ERI3, ERICH6, ERICH6B, ERLEC1, ERLIN2, ERLN, ERMARD, ERN2, ERO1B, ERP27, ERP44, ERRFI1, ESAM, ESCO1, ESCO2, ESF1, ESPN, ESR2, ESRP1, ESRP2, ESRRA,
ESRRG, ESS2, ESYT1, ESYT2, ESYT3, ETAA1, ETF1, ETFA, ETFDH, ETFRF1, ETHE1, ETNK2, ETS2, ETV1, ETV6, ETV7, EVA1C, EVC, EVC2, EVL, EVPL, EVPLL, EXO5, EXOC1, EXOC2,
EXOC3, EXOC3L1, EXOC5, EXOC6, EXOC7, EXOG, EXOSC1, EXOSC10, EXOSC3, EXOSC5, EXOSC6, EXOSC7, EXOSC8, EXOSC9, EXPH5, EXT2, EXTL1, EXTL2, EXTL3, EYA1, EYA2, EYA3, EZH2, EZR, F11R,
F2, F2RL1, F3, F8, FAABTP, FAAH2, FAAP100, FAAP20, FABP6, FADD, FADS1, FADS2, FADS3, FADS6, FAF1, FAF2, FAH, FAHD2A, FAM107B, FAM110A, FAM110C, FAM111B, FAM114A1, FAM114A2, FAM120A,
FAM120AOS, FAM120B, FAM131A, FAM135A, FAM13A, FAM13B, FAM13C, FAM149A, FAM149B1, FAM151B, FAM156A, FAM161A, FAM162A, FAM167A, FAM168A, FAM171A1, FAM171A2, FAM174A, FAM174B, FAM177A1, FAM177B, FAM184A, FAM184B, FAM185A, FAM193B,
FAM219A, FAM220A, FAM222B, FAM227B, FAM228B, FAM229B, FAM234A, FAM234B, FAM241A, FAM241B, FAM24B, FAM25A, FAM25C, FAM25G, FAM43A, FAM47E, FAM53A, FAM53B, FAM76B, FAM78B, FAM81A, FAM86B1, FAM86C1P, FAM8A1, FAM91A1,
FAN1, FANCB, FANCC, FANCD2, FANCD2OS, FANCE, FANCG, FANCI, FANCM, FANK1, FAR1, FARP1, FARS2, FARSA, FAS, FASN, FASTK, FASTKD1, FASTKD3, FASTKD4, FASTKD5, FAT3, FAXC, FBF1, FBL,
FBLN1, FBLN2, FBN3, FBRS, FBXL12, FBXL15, FBXL17, FBXL20, FBXL5, FBXL6, FBXO10, FBXO11, FBXO15, FBXO16, FBXO17, FBXO2, FBXO21, FBXO22, FBXO25, FBXO27, FBXO28, FBXO30, FBXO31, FBXO34, FBXO36,
FBXO38, FBXO4, FBXO42, FBXO43, FBXO46, FBXO6, FBXO7, FBXO8, FBXW7, FBXW8, FBXW9, FCF1, FCGRT, FCHO1, FCHSD1, FCRLB, FCSK, FDFT1, FDPS, FECH, FEM1C, FEN1, FER, FERMT1, FEZ1,
FFAR2, FGD4, FGD5, FGF1, FGF11, FGF13, FGF14, FGF18, FGF22, FGF5, FGF7, FGF9, FGFBP2, FGFR1, FGFR2, FGFR3, FGFR4, FH, FHDC1, FHIP1B, FHIP2B, FHIT, FHL2, FHOD1, FHOD3,
FIBCD1, FIBP, FIG4, FIP1L1, FIS1, FIZ1, FJX1, FKBP15, FKBP1A, FKBP3, FKBP4, FKBP5, FKBP7, FKBP8, FKBP9, FKBPL, FKTN, FLAD1, FLCN, FLII, FLNB, FLOT1, FLRT3, FLT3LG, FLT4,
FLVCR1, FLVCR2, FMC1, FMNL2, FMNL3, FMO4, FMO5, FMR1, FN1, FN3KRP, FNBP1L, FNBP4, FNDC11, FNDC3A, FNDC3B, FNIP1, FNIP2, FNTB, FOLR1, FOSB, FOSL1, FOSL2, FOXA1, FOXA3, FOXB1,
FOXC1, FOXD1, FOXI1, FOXJ3, FOXK1, FOXK2, FOXL1, FOXN2, FOXO1, FOXO3, FOXO4, FOXO6, FOXP1, FOXP2, FOXP4, FOXQ1, FPGS, FPGT, FPR1, FPR3, FRA10AC1, FREM2, FRG1, FRMD3, FRMD4A,
FRMD4B, FRMD5, FRMD6, FRMD8, FRMPD1, FRRS1, FRS2, FRS3, FRY, FRYL, FSAF1, FSCN2, FSD1, FSD1L, FST, FSTL3, FSTL4, FTCD, FTCDNL1, FTL, FTO, FTSJ1, FUBP3, FUNDC1, FUNDC2,
FURIN, FUT3, FUT4, FUT6, FUT8, FUZ, FXN, FXR1, FXYD3, FXYD5, FXYD6, FXYD7, FYCO1, FYTTD1, FZD1, FZD2, FZD3, FZD8, FZD9, FZR1, G2E3, G3BP2, G6PC3, GAB1, GABARAPL1,
GABARAPL2, GABBR1, GABPA, GABRA2, GABRA5, GABRB3, GABRE, GAD1, GAD2, GADD45A, GADD45G, GAK, GAL3ST1, GAL3ST3, GALC, GALE, GALK2, GALNS, GALNT10, GALNT12, GALNT2, GALNT3, GALNT4, GALNT9, GALT,
GAN, GANAB, GAPVD1, GARIN5A, GARNL3, GARRE1, GARS1, GART, GAS2, GAS2L1, GASK1A, GASK1B, GATA2, GATA3, GATA5, GATA6, GATAD2A, GATB, GATC, GATD1, GATD3B, GATM, GBA1, GBA2, GBF1,
GBX1, GCA, GCH1, GCLM, GCNT1, GCNT2, GCNT3, GCSH, GDF1, GDF11, GDF9, GDPD1, GDPD3, GDPD5, GDPGP1, GEMIN5, GEMIN6, GEMIN7, GEMIN8, GET4, GFER, GFI1B, GFM2, GFOD2, GFPT1,
GFPT2, GFUS, GFY, GGA1, GGA2, GGCT, GGCX, GGH, GGNBP2, GGT1, GGT6, GH2, GHDC, GHITM, GID8, GIGYF2, GINM1, GINS1, GINS2, GINS3, GIPR, GIT1, GIT2, GJA3, GJB6,
GJC1, GKAP1, GLA, GLB1L, GLB1L2, GLCCI1, GLDC, GLG1, GLI1, GLI2, GLI3, GLIPR1L1, GLO1, GLOD4, GLOD5, GLRA1, GLRA2, GLRA3, GLRX2, GLRX3, GLRX5, GLS2, GLT8D1, GLT8D2, GLTP,
GLUD1, GLYATL1, GLYATL3, GMDS, GMEB1, GMFB, GMFG, GMNN, GMPR, GNA11, GNA13, GNAI1, GNAI2, GNAI3, GNAL, GNAO1, GNAQ, GNAS, GNAZ, GNB1, GNB1L, GNB2, GNB5, GNE, GNG2
